Organism: Rattus norvegicus
Source: Gene Ontology annotations
Aspect: molecular function
Evidence codes: IBA biological aspect of ancestor; IDA direct assay; IEA electronic annotation; IGI genetic interaction; ISO sequence orthology

Genes annotated directly (4):
- Acaa1a (acetyl-CoA acyltransferase 1A): enables, IGI with UniProtKB:P09110 PMID:2882519; ISO
- Acox1: enables, IDA PMID:1400324; IBA; IEA; ISO
- Acox2: enables, IBA; IEA
- Acox3: enables, IDA PMID:1400324; IEA

GO term: long-chain fatty acyl-CoA oxidase activity
Catalysis of the reaction: a long-chain 2,3-saturated fatty acyl-CoA + O2 = a long-chain (2E)-enoyl-CoA + H2O2.
Identifier: GO:0120524
Parent terms: is a acyl-CoA oxidase activity
